Organism: Caenorhabditis elegans
Source: WormEnrichr library Anatomic Associations WormBase 2018
Set type: genes associated with an anatomical structure

Genes (59):
egl-20, flp-21, unc-83, nhr-25, vab-15, ets-4, B0454.5, lmn-1, daf-12, baz-2, lpr-1, mcm-4, nhr-40, mab-5, Y43C5A.3, apr-1, ceh-20, elt-6, dpy-7, cye-1, plx-1, ten-1, dpy-19, cwn-1, ztf-6,
ceh-13, lin-17, nos-2, eor-1, hlh-3, let-70, pax-3, ttr-3, elt-3, cul-2, eor-2, fzr-1, unc-73, ref-2, hbl-1, qua-1, dre-1, egl-18, xnd-1, glp-1, daf-3, bar-1, plx-2, let-502, pry-1,
vab-1, unc-6, unc-40, psa-3, lin-12, spat-1, mir-57, lin-39, mig-5

Set: ventral cord blast cell(WBbt:0008115)
